# PD227962

Organism: Homo sapiens
Source: Probes & Drugs

Targets (8):
- ALDH1A1 (aldehyde dehydrogenase 1 family member A1): biochemical pActivity 4.62
- FFP: biochemical pActivity 4.6
- HPGD (15-hydroxyprostaglandin dehydrogenase): biochemical pActivity 4.5
- KDM4E (lysine demethylase 4E): biochemical pActivity 5.0
- KMT2A (lysine methyltransferase 2A): biochemical pActivity 4.5
- MEN1 (menin 1): biochemical pActivity 4.5
- NPSR1 (neuropeptide S receptor 1): biochemical pActivity 5.0
- TGR: biochemical pActivity 4.35
